Organism: Mus musculus
Source: Enrichr library ChEA 2022
Set type: target genes near binding peaks of a transcription factor in ChIP experiments
Resource: https://maayanlab.cloud/chea3/

Genes (1475):
Aamp, Abca12, Abcb11, Abcb6, Abhd12, Abi1, Abi2, Abl1, Abl2, Abtb2, Acadl, Acbd3, Acbd5, Acbd6, Acbd7, Accsl, Acmsd, Acss1, Actc1, Actr1b, Actr3, Acvr1, Acvr1c, Acvr2a, Ada,
Adam23, Adamts4, Adcy10, Adhfe1, Adipor1, Adnp, Adora1, Adra1d, Aff3, Agap1, Agbl2, Agfg1, Agps, Agxt, Ahctf1, Ahcy, Aif1l, Prg3, Aim2, Akt3, Aldh9a1, Alkbh3, Alpi, Als2, Alx4,
Angel2, Angptl1, Angptl2, Ankar, Ankmy1, Ankrd16, Ankrd23, Ankrd39, Ankrd44, Ankrd45, Anks6, Ankzf1, Ano7, Aox1, Ap1s3, Apbb1ip, Apcs, Apip, Aplnr, Apoa2, Apobec4, Arfgef1, Arfgef2, Arfip1, Arhgap1,
Arhgap15, Arhgap21, Arhgap30, Arhgef4, Arid5a, Arl4c, Arl5a, Arl5b, Arl6ip6, Arl8a, Armc3, Armc9, Arpc2, Arpc5, Arpc5l, Arrdc1, Asb1, Asb18, Asnsd1, Aspm, Ass1, Astl, Astn1, Asxl1, Atf2,
Atf3, Atf6, Atg16l1, Atg4b, Atg9a, Atic, Atp1a2, Atp1a4, Atp1b1, Atp2b4, Atp6v1g3, Atp6v1h, Atp8b4, Avp, Avpr1b, B3galt1, B3galt2, B3gat2, B3gnt7, B4galt3, Bag2, Bahd1, Bank1, Bard1, Barhl1,
Batf3, Baz2b, Bbox1, Bbs5, Bcas1, Bcl2, Bcl2l11, Bcs1l, Bdnf, Bend6, Bend7, Bfsp1, Bhlhe23, Bivm, Blcap, Blvra, Blzf1, Bmf, Bmp2, Bmp7, Bmpr2, Bok, Boll, Bpi, Bpnt1,
Brd3, Btbd3, Btg2, Bub1, Bzw1, C1ql2, C1ql3, C8g, Cab39, Cables2, Cacna1b, Cacna1e, Cacna1s, Cacnb2, Cacnb4, Cacybp, Cadm3, Calcrl, Camk1d, Camk1g, Camsap1, Capn10, Capn2, Capn3, Capn8,
Caprin1, Carf, Casp8, Casq1, Cat, Cbln4, Ccdc121, Ccdc141, Ccdc148, Ccdc150, Ccdc3, Ccdc32, Ccdc73, Ccdc93, Ccl20, Ccnt2, Ccnyl1, Cd244a, Cd247, Cd28, Cd302, Cd34, Cd46, Cd48, Cd55,
Cd82, Cd84, Cdc123, Cdc42bpa, Cdc73, Cdca7, Cdh19, Cdh20, Cdh7, Cdk15, Cdk18, Cdk5r2, Cdk5rap2, Cdk9, Cdnf, Celf1, Celf2, Cenpf, Cenpl, Cep152, Cep170, Cep350, Cerkl, Cfc1, Cfh,
Cfhr1, Cflar, Chac1, Chd6, Chi3l1, Chit1, Chml, Chmp4b, Chn1, Chpf, Chrm4, Chrm5, Chrna1, Chrnd, Chrng, Chst1, Chst10, Chst14, Cirsr, Ckap5, Clasp1, Clca2, Cldn11, Clk1, Cnga3,
Cnih3, Cnih4, Cnnm3, Cnnm4, Cnot12, Cnst, Cntn2, Col19a1, Col3a1, Col4a3, Col4a4, Col5a2, Col9a1, Commd7, Commd9, Copa, Cops2, Cops5, Cops7b, Cops8, Coq10b, Cox5b, Cpa6, Cps1, Cr1l,
Crb1, Crb2, Creb1, Creb3l1, Creg1, Creg2, Crispld1, Cryba2, Cryga, Crygb, Crygc, Crygd, Csnk2a1, Cspp1, Csrnp3, Csrp1, Cst3, Cst7, Cstf3, Ctcfl, Ctdsp1, Ctla4, Ctnnd1, Ctse, Ctxn2,
Cubn, Cul3, Cwc22, Cxcr1, Cxcr2, Cxcr4, Cyb5r1, Cybrd1, Cyp20a1, Cyp27a1, D2hgdh, Dab2ip, Dapl1, Dars2, Dbi, Dcaf17, Dcaf6, Dcaf8, Dclre1c, Ddr2, Ddx18, Ddx31, Ddx59, Dedd, Cr2,
Degs1, Dennd1a, Dennd1b, Depdc7, Des, Dgkd, Dgkz, Dhtkd1, Dhx9, Dido1, Dis3l2, Dlgap4, Dlx1, Crp, Dnajb2, Dnajc24, Dnajc5, Dner, Dnm1, Dnm3, Dnmt3b, Dnpep, Dock10, Dok5, Dolpp1,
Dpm2, Dpp10, Dpp4, Dpt, Drc8, Dsel, Dsn1, Dst, Dstyk, Dtd1, Dtl, Dtymk, Duox1, Duox2, Duoxa1, Dusp10, Dusp12, Dusp19, Dusp23, Dusp28, Dynlrb1, Dyrk3, Dytn, Ecel1, Echdc3,
Ecm1, Edem3, Edf1, Edn3, Eeig1, Eeig2, Efhc1, Efhd1, Egfl7, Ehd4, Ehmt1, Eif2ak4, Eif2d, Eif3j1, Eif3m, Eif4e2, Eif5a2, Eif5b, Elf3, Elf5, Elk4, Emilin3, En1, Enah, Endog,
Eng, Enkur, Entpd8, Epc2, Epha4, Ephx1, Erbb4, Ercc5, Ergic3, Ermn, Espnl, Esrrg, Etnk2, Exd1, Exo1, Exosc2, Exosc9, Eya1, F11r, F13b, F2, F5, Fabp2, Fam107b, Fam110a,
Fam117b, Fam124b, Fam135a, Fam163a, Fam163b, Fam168b, Fam171a1, Fam171b, Fam174a, Fam178b, Fam20b, Fam72a, Fam78a, Fam78b, Fap, Farp2, Farsb, Fastkd1, Fastkd2, Fbxo28, Fbxo3, Fbxo36, Fbxw5, Fcamr, Fcer1a,
Fcer1g, Fcgr2b, Fcrl6, Fcrl1, Fcrla, Fcrlb, Fev, Fhl2, Fibcd1, Fibin, Fign, Flrt3, Fmn1, Fmn2, Fmnl2, Fmo1, Fmo2, Fmo3, Fmo4, Fmod, Fn1, Fnbp1, Fpgs, Frmd4a, Frmd5, Frzb,
Fshb, Fsip1, Fubp3, Fut7, Fzd5, Fzd7, G0s2, Gabpb1, Gad2, Gal3st2, Galnt3, Galnt5, Garnl3, Gata3, Gata5, Gbgt1, Gbx2, Gcg, Gdap1, Rgs16, Ggt7, Ggta1, Ghrh, Gigyf2, Gin1,
Gja5, Glb1l, Gli2, Glrb, Glrx2, Gls, Glul, Gmppa, Golga1, Golga2, Golt1a, Gorab, Gorasp2, Gpa33, Gpat2, Gpatch2, Gpbar1, Gpc1, Gpcpd1, Gpr107, Gpr149, Gpr155, Gpr158, Gpr160, Gpr161,
Gpr25, Gpr35, Gpr37l1, Gpr39, Gpr45, Gpr52, Gpr55, Grb14, Grem2, Gria2, Gsn, Gss, Gsta3, Gtf3c3, Gtf3c4, Gtf3c5, Gulp1, Harbi1, Ppox, Hdac4, Hdlbp, Hdc, Hecw2, Hes6, Hhat,
Hibch, Hjurp, Hlx, Hmcn1, Hnf4a, Hnrnpa3, Hnrnpu, Hoxd1, Hs2st1, Hs6st1, Hsd11b1, Hsd17b12, Hsd17b7, Hsfy2, Hspa14, Hspd1, Hspe1, Htr2b, Ica1l, Icos, Id1, Idh1, Ier5, Ier5l, Ifi209,
Ifi211, Ifih1, Ift52, Ift54, Igfbp2, Igfbp5, Igsf8, Igsf9, Ihh, Ikbke, Ikzf2, Il10, Il12a, Il15ra, Il17a, Il17f, Il18r1, Il18rap, Il19, Il1a, Il1f10, Il1r1, Il1r2, Il1rl1, Il1rl2,
Il1rn, Il20, Il24, Il2ra, Ildr2, Ilkap, Imp4, Ing5, Inha, Inhbb, Ino80d, Inpp1, Inpp4a, Inpp5d, Insig2, Rif1, Ints7, Ipo9, Irf6, Irs1, Ism1, Itch, Itga4, Itga6, Itga8,
Itgb6, Itih2, Itih5, Itln1, Itm2c, Itpka, Itpkb, Ivd, Ivns1abp, Jph1, Jph2, Kcna4, Kcnb1, Kcnb2, Kcne4, Kcng1, Kcnh1, Kcnh7, Kcnip3, Kcnj10, Kcnj13, Kcnj3, Kcnj9, Kcnk2, Kcnmb2,
Kcnq5, Kcns1, Kcnt2, Kctd18, Kctd3, Kdm5b, Kdsr, Khdrbs2, Kif14, Kif18a, Kif1a, Kif21b, Kif26b, Kif3b, Kif5c, Kifap3, Kin, Kiss1, Klf7, Klhdc8a, Klhl12, Klhl20, Klhl30, Kmo, Kynu,
Lactb2, Lad1, Lamb3, Lamc1, Lamc2, Lamc3, Lancl1, Lax1, Lbr, Lcn9, Lct, Ldlrad3, Lefty1, Lefty2, Lemd1, Lgr4, Lgr6, Lgsn, Lhx2, Lhx3, Lhx4, Lhx6, Lhx9, Lin7c, Lin9,
Lipt1, Lman2l, Lmbrd1, Lmo2, Lmod1, Lmx1a, Lmx1b, Lonrf2, Lpar3, Lpgat1, Lrig2, Lrp1b, Lrp2, Lrp4, Lrrc4c, Lrrc52, Lrrc55, Lrrfip1, Lrrn2, Lrsam1, Ltk, Ly9, Ly96, Lyg1, Lyg2,
Lypd1, Lypd6b, Lypla1, Lyplal1, Mael, Mageb3, Maml3, Manbal, Map4k4, Mapkap1, Mapkapk2, Mapkbp1, Mapre1, Marco, Mark1, Mars2, Mbd5, Lpcat4, Mc3r, Mcm10, Mcm3, Mcm6, Mdh1b, Mdm4, Mdn1,
Med27, Meig1, Meis2, Mertk, Mettl13, Mettl5, Mff, Mfsd6, Mga, Mgat4a, Mgat5, Mgst3, Mitd1, Mixl1, Mllt10, Mlph, Mmadhc, Mme, Mos, Mogat1, Mpp4, Mpped2, Mpz, Mpzl1, Mr1,
Mrc1, Mreg, Mrpl15, Mrpl30, Mrpl44, Mrps14, Mrps26, Mrps9, Msc, Msrb2, Mstn, Mtx2, Muc15, Mybl1, Mybph, Myef2, Myl1, Myo1b, Nmi, Myo3b, Myoc, Myog, Nab1, Nacc2, Naif1,
Nav1, Nbeal1, Ncf2, Nck2, Nckap1, Nckap5, Ncoa2, Ncoa3, Ncs1, Ncstn, Ndrg3, Ndufa10, Ndufaf1, Ndufb3, Ndufs1, Ndufs2, Neb, Nebl, Nek2, Nek6, Nek7, Nenf, Neu2, Neu4, Neurl3,
Neurod1, Nfasc, Nfe2l2, Ngef, Nhej1, Nhlh1, Nif3l1, Nit1, Nkx2-4, Nme7, Nmnat2, Nms, Nmt2, Nmur1, Nnat, Nop56, Nop58, Nos1ap, Notch1, Npas2, Npbwr1, Npdc1, Npepl1, Nphs2, Npl,
Npnt, Nppc, Nr1i3, Nr4a2, Nr5a1, Nr5a2, Nr6a1, Nrarp, Nras, Nrp2, Nrsn2, Nsfl1c, Nsl1, Nsun6, Nuak2, Nucks1, Nucleolin, Nudt5, Nuf2, Nup188, Nup214, Nvl, Nxph2, Obsl1, Ogfrl1,
Oip5, Ola1, Olah, Olfm1, Olfm3, Olfml2a, Olfml2b, Opn3, Oprk1, Optc, Optn, Ormdl1, Osbpl2, Osgepl1, Otos, Otud1, Ovol2, P2rx3, Pak6, Pam, Pamr1, Pag1, Pappa2, Paqr8, Pard3b,
Parp1, Pask, Pax3, Pax6, Pax8, Pbx1, Pbx3, Pcmtd1, Pcmtd2, Pcp4l1, Pcsk2, Pdc, Pdcd1, Pdcl, Pdcl3, Pde11a, Pde1a, Pde6d, Pdha2, Pdhx, Pdk1, Pdrg1, Pdss1, Pdyn, Pecr,
Per2, Pex19, Pfdn2, Pfdn4, Pfkfb2, Pfkfb3, Pgap1, Phactr3, Phf19, Phf21a, Phf3, Phlda3, Phlpp1, Pi15, Pid1, Pigc, Pigm, Pign, Pigr, Pik3c2b, Pikfyve, Pip4k2a, Pkhd1, Pkig, Pkn3,
Pkp1, Pla2g4a, Pla2r1, Plcb4, Plcd4, Plcg1, Plcl1, Pld5, Plekha6, Plekhb2, Plekhm3, Plxdc2, Plxna2, Pm20d1, Pms1, Pnkd, Pnpla7, Pofut1, Pogk, Polr1b, Polr3k, Pomt1, Pou2f1, Pou3f3, Ppfia4,
Ppig, Ppil3, Ppip5k2, Ppm1l, Ppp1r12b, Ppp1r15b, Ppp1r1c, Ppp1r7, Ppp2r5a, Ppp6c, Prdm11, Prdm12, Prdm14, Prdx6, Prelp, Prex2, Prg4, Prim2, Prkag3, Prkcq, Prkra, Prlh, Prnp, Prom2, Prox1,
Prpf18, Prpf40a, Prr5l, Prrg4, Prrx1, Psd4, Psen2, Psmb7, Psmd1, Psmd14, Psmd5, Psmf1, Pter, Ptf1a, Ptges, Ptgis, Ptgs1, Ptgs2, Pth2r, Ptma, Ptp4a1, Ptpmt1, Ptpn1, Ptpn14, Ptpn18,
Ptpn4, Ptprc, Ptprj, Ptprn, Tns1, Pycr2, Qser1, Qsox1, Qsox2, Qtman, R3hdm1, Rab14, Rab17, Rab23, Rab3gap1, Rab3gap2, Rabgap1, Rabgap1l, Rabif, Ralb, Ralgapa2, Ralgapb, Ralgds, Ralgps1, Ralgps2,
Raly, Ramp1, Rapgef1, Rapgef2, Rapgef4, Raph1, Rapsn, Rasal2, Rasgrp1, Rassf2, Rassf5, Rb1cc1, Rbbp5, Rbm17, Rbm18, Rbm43, Rbm44, Rbm45, Rbm46, Rbms1, Rc3h1, Rcor3, Rcsd1, Rd3, Rdh10,
Resp18, Rev1, Rftn2, Rfx8, Rgl1, Rgs1, Rgs13, Rgs18, Rgs2, Rgs20, Rgs4, Rgs5, Rgs7, Rgs8, Rhbdd1, Rims1, Rims4, Rin2, Rnasel, Rnd3, Rnf115, Rnf149, Rnf152, Rnf2, Rnf208,
Rnf24, Rnf25, Sag, Rnpep, Rnpepl1, Rp1, Rpe, Rpl31, Rpl37a, Rpl7, Rpn2, Rpp38, Rprm, Rps6kc1, Rrbp1, Rrp15, Rrs1, Rspo4, Rsu1, Rtf1, Rtn4rl2, Rufy4, Rxra, Rxrg, Sack1c,
Sall4, Samhd1, Sardh, Satb2, Sccpdh, Scg2, Scg5, Scly, Scn1a, Scn3a, Scn7a, Scn9a, Sctr, Scyl3, Sdc4, Sdcbp2, Sdccag8, Sdhc, Sec16a, Sec16b, Sec61a2, Secisbp2l, Sel1l2, Sele, Sell,
Selp, Sema4c, Sema6d, Sephs1, Serpinb10, Serpinb11, Serpinb12, Serpinb13, Serpinb2, Serpinb5, Serpinb7, Serpinb8, Serpinc1, Serpine2, Serping1, Sertad4, Setd7, Setx, Sf3b1, Sfmbt2, Sft2d2, Sp5, Sgk3, Sgpp2, Sh2d3c,
Sh3bp4, Sh3gl2, Sh3glb2, Shc4, Shisa4, Sla2, Slamf1, Slamf6, Slamf7, Slamf8, Slamf9, Slc11a1, Slc12a1, Slc12a5, Slc12a6, Slc13a3, Slc16a14, Slc19a2, Slc19a3, Slc1a2, Slc20a1, Slc23a3, Slc25a12, Slc26a9, Slc27a2,
Slc2a6, Slc2a8, Slc30a1, Slc30a10, Slc30a7, Slc35f5, Slc38a11, Slc39a10, Slc39a12, Slc40a1, Slc41a1, Slc44a1, Slc44a3, Slc45a3, Slc4a11, Slc4a3, Slc67a2, Slc7a14, Slc9a2, Slc9a4, Slc9a8, Slco4a1, Slco4c1, Slco5a1, Slpi,
Smap1, Smarcal1, Smg7, Smox, Smyd2, Smyd3, Snap25, Snapc4, Sned1, Snph, Snrnp200, Snrpb, Snrpe, Sntg1, Soat1, Sord, Sox12, Sox13, Sox17, Sp100, Sp110, Sp140, Spag16, Spata3, Spats2l,
Spc25, Speg, Spg11, Sphkap, Spo11, Spopl, Spp2, Src, Srgap2, Srp14, Srp9, Sstr4, St18, St8sia4, St8sia6, Stam2, Stard7, Stat1, Stat4, Stau2, Steap3, Stk11ip, Stk16, Stk17b, Stk25,
Stk36, Stk39, Stk4, Stom, Stradb, Strbp, Stx6, Stxbp1, Sulf1, Sulf2, Sumo1, Susd4, Suv39h2, Syt13, Syt14, Syt2, Tada1, Taf3, Tagln2, Tanc1, Tank, Tasp1, Tatdn3, Tbc1d8, Tbpl2,
Tbr1, Tbx15, Tbx19, Tcea1, Tcf15, Tcfl5, Tdrd5, Teddm1a, Terf1, Tfpi, Tgfb2, Tgfbrap1, Tgm2, Tgm3, Thap4, Thbd, Thbs1, Thnsl1, Thsd7b, Timm17a, Tiprl, Tlk1, Tlr5, Tm4sf20, Tmbim1,
Tmcc2, Tmco1, Tmeff2, Tmem131, Tmem14a, Tmem163, Tmem169, Tmem177, Tmem182, Tmem183a, Tmem185b, Tmem198, Tmem37, Tmem50a, Tmem63a, Tmem70, Tmem81, Tmem87b, Tmem9, Tnfrsf11a, Tnfsf18, Tnfsf4, Tnik, Tnn, Tnni1,
Tnnt2, Tnp1, Tnr, Tomm40l, Top1, Tor1aip1, Tor1aip2, Tor3a, Tox2, Tpp2, Tpr, Tpx2, Traf1, Traf2, Traf3ip3, Traf5, Traf6, Trak2, Tram1, Tram2, Trim44, Trip12, Trmt6, Trpa1, Trpc4ap,
Trpm7, Trpm8, Tsc1, Tsen15, Tsga10, Tsn, Tspan18, Tstd1, Ttbk2, Ttc21b, Ttf1, Ttll11, Ttll4, Ttll9, Ttn, Tuba4a, Twist2, Txndc9, Tyro3, Uap1, Ube2f, Ube2l6, Ube2t, Ube2w, Ubxn4,
Uchl5, Uck1, Uck2, Ucma, Ufc1, Uggt1, Ugt1a1, Ugt1a10, Ugt1a5, Ugt1a9, Uhmk1, Unc50, Unc80, Upp2, Usf1, Ush2a, Usp20, Usp21, Usp37, Usp40, Usp50, Usp6nl, Uxs1, Vamp4, Vangl2,
Vapb, Vash2, Vcpip1, Vil1, Vma22, Vps39, Vps4b, Vsig8, Vsx1, Vwc2l, Wdfy1, Wdr12, Wdr26, Wdr5, Wdr64, Wdr75, Wdr76, Wdsub1, Wipf1, Wnt10a, Wnt6, Xcl1, Xirp2, Xkr4, Xkr8,
Xkr9, Xpr1, Rad51, Xrcc5, Yme1l1, Yod1, Zap70, Zbed6, Zbtb34, Zbtb37, Zbtb41, Zbtb43, Zc3h11a, Zc3h15, Zc3h6, Zc3h8, Zcchc2, Zdbf2, Zeb2, Zfand2b, Zfp64, Zmynd19, Zranb3, Zswim2

Gene list: RUNX1 27457419 Chip-Seq LIVER Mouse
Study: PMID:27457419
